# growth hormone secreting pituitary adenoma

Organism: Mus musculus
Source: Alliance of Genome Resources disease annotations
Evidence codes: IEA electronic annotation; TAS traceable author statement

A pituitary tumor that secretes GROWTH HORMONE. In humans, excess HUMAN GROWTH HORMONE leads to ACROMEGALY.

Associated genes (4):
- Cdkn1a (cyclin dependent kinase inhibitor 1A): marker via orthology, IEA based on CDKN1A (Hsa)
- Hpgd (hydroxyprostaglandin dehydrogenase 15 (NAD)): marker via orthology, IEA based on HPGD (Hsa)
- Men1 (multiple endocrine neoplasia 1): implicated, TAS (Men1<tm1Zqw>) PMID:12819299
- Ptgs2 (prostaglandin-endoperoxide synthase 2): marker via orthology, IEA based on PTGS2 (Hsa)

Further genes annotated to more specific terms (1):
- Gpr101 (G protein-coupled receptor 101)

Identifier: DOID:6255
Synonyms: acromegaly due to pituitary adenoma; ACROMEGALY DUE TO PITUITARY ADENOMA 1; familial somatotrophinoma; FIS; GH Secreting Pituitary Adenoma; GH-Secreting Pituitary Adenomas
Parent terms: is a functioning pituitary adenoma
Child terms with annotated genes: growth hormone secreting pituitary adenoma 2 (1)
